Organism: Homo sapiens
Source: DisGeNET, all sources
Class: Finding

Score 0.3 or more (2):
- NFKB1 (nuclear factor kappa B subunit 1)
- IKZF1 (IKAROS family zinc finger 1)

Score 0.1 to 0.3 (14):
CASP8, ELANE, GFI1, NBN, PIK3CD, SRP54, STAT3, TFRC, TCIRG1, TNFRSF13B, ATP6V0A2, BACH2, DOCK8, DNAJB13

Disease: Recurrent sinopulmonary infections
UMLS: C1846546
